microRNA set: CMTM3
Species: Homo sapiens
Database: miEAA, NPInter mature

microRNAs (3):
hsa-miR-623, hsa-miR-760, hsa-miR-29b-1-5p
